Organism: Homo sapiens
Source: Harmonizome dataset GeneRIF Biological Term Annotations
Set type: biological term
Association: gene-biological term associations from literature-supported statements describing functions of genes
Measurement: association by literature curation

Genes (29):
- ABL1 (ABL proto-oncogene 1, non-receptor tyrosine kinase)
- AKAP13 (A-kinase anchoring protein 13)
- CBL (Cbl proto-oncogene)
- CCL2 (C-C motif chemokine ligand 2)
- CFTR (CF transmembrane conductance regulator)
- CRKL (CRK like proto-oncogene, adaptor protein)
- DCTN1 (dynactin subunit 1)
- F2 (coagulation factor II, thrombin)
- F2R (coagulation factor II thrombin receptor)
- GBP1 (guanylate binding protein 1)
- GFER (growth factor, augmenter of liver regeneration)
- HSP90AA1 (heat shock protein 90 alpha family class A member 1)
- HSPA1A (heat shock protein family A (Hsp70) member 1A)
- KDR (kinase insert domain receptor)
- LEP (leptin)
- MAP2K1 (mitogen-activated protein kinase kinase 1)
- MAP2K2 (mitogen-activated protein kinase kinase 2)
- MAPT (microtubule associated protein tau)
- MED28 (mediator complex subunit 28)
- MFGE8 (milk fat globule EGF and factor V/VIII domain containing)
- MTOR (mechanistic target of rapamycin kinase)
- NUCLEOLIN (nucleolin multifunctional protein)
- PDE5A (phosphodiesterase 5A)
- PLCG1 (phospholipase C gamma 1)
- RAB22A (RAB22A, member RAS oncogene family)
- RAB5A (RAB5A, member RAS oncogene family)
- RAC1 (Rac family small GTPase 1)
- TRAPPC9 (trafficking protein particle complex subunit 9)
- VKORC1 (vitamin K epoxide reductase complex subunit 1)

Gene set: relay
